Cell type: Inner cell mass cell, Inner cell mass
Species: Mus musculus
Database: CellMarker 2.0
Cell Ontology: CL:2000020
Papers: BET proteins are essential for the specification and maintenance of the epiblast lineage in mouse preimplantation embryos. BMC biology 2022 (PMID 35264162)
Tissue: Inner cell mass
Condition: normal

Marker genes (1):
- Sox2 (SRY (sex determining region Y)-box 2): experiment (PMID 35264162)
